TG(24:1(15Z)/o-18:0/20:5(5Z,8Z,11Z,14Z,17Z))
Homo sapiens, Harmonizome dataset HMDB Metabolites of Enzymes

Link: http://www.hmdb.ca/metabolites/HMDB52393
Set type: metabolite
Association: protein-metabolite associations by manual literature curation
Measurement: association by literature curation

Genes (34):
APOA1, APOA4, APOA5, APOB, APOC3, APOE, CD36, CEL, CES1, CETP, CPT1A, CPT1B, CPT2, DGAT1, DGAT2, LIPA, LIPC, LIPE, LIPF, LIPG, LPL, MGLL, MOGAT1, MOGAT2, MOGAT3,
MTTP, P4HB, PLB1, PNLIP, PNLIPRP1, PNLIPRP2, PNPLA3, PNPLA4, SLC27A1
